Relations of Homo sapiens PNMA1 in curated interaction databases, through Pathway Commons

PNMA1 interacts with ABHD17A (IntAct/BioGRID) [PMID 21516116]; ACOX1 (BioGRID) [PMID 26186194]; ACTA2 (IntAct/BioGRID) [PMID 26186194, 28514442, 33961781]; ACTB (IntAct/BioGRID) [PMID 26186194, 28514442, 33961781]; ACTBL2 (IntAct/BioGRID) [PMID 26186194, 28514442, 33961781]; AGTR1 (IntAct/BioGRID) [PMID 28298427]; AIRIM (IntAct/BioGRID) [PMID 32296183]; ANKRD36BP1 (IntAct/BioGRID) [PMID 25416956]; APTX (IntAct/BioGRID) [PMID 25416956, 25910212]; ARHGEF6 (IntAct/BioGRID) [PMID 32296183]; ARID5A (IntAct/BioGRID) [PMID 25416956, 32296183]; ASMTL (IntAct/BioGRID) [PMID 25416956]; ATP5PO (IntAct/BioGRID) [PMID 21516116, 25416956]; ATP6V1G1 (IntAct/BioGRID) [PMID 32296183]; ATXN7 (IntAct/BioGRID) [PMID 21078624]; B2M (IntAct) [PMID 20064372]; BAIAP2 (HPRD) [PMID 14676191]; BEX2 (IntAct/BioGRID) [PMID 25416956]; BTBD1 (IntAct/BioGRID) [PMID 26186194, 28514442, 33961781]; BTBD2 (BioGRID) [PMID 33961781]; BYSL (IntAct/BioGRID) [PMID 25416956]; C21orf58 (BioGRID) [PMID 25416956]; C8orf33 (IntAct/BioGRID) [PMID 25416956]; CARHSP1 (IntAct/BioGRID) [PMID 25416956]; CBX8 (IntAct/BioGRID) [PMID 32296183].
PNMA1 interacts with CCAR2 (IntAct/BioGRID) [PMID 14676191]; CCDC146 (IntAct/BioGRID) [PMID 25416956]; CCDC187 (BioGRID) [PMID 32296183]; CCDC198 (IntAct/BioGRID) [PMID 25416956, 32296183]; CCDC33 (BioGRID) [PMID 25416956]; CCNG1 (IntAct/BioGRID) [PMID 25416956]; CCP110 (IntAct) [PMID 16760425]; CDC42 (HPRD) [PMID 14676191]; CDK18 (IntAct/BioGRID) [PMID 25416956]; CFAP53 (IntAct/BioGRID) [PMID 25416956]; CFTR (IntAct) [PMID 35156780]; CHIC2 (IntAct/BioGRID) [PMID 25416956]; CHMP2B (IntAct/BioGRID/HPRD) [PMID 16730941]; CNNM3 (IntAct/BioGRID) [PMID 25416956]; COX5B (IntAct/BioGRID) [PMID 25416956]; CTDSP1 (IntAct/BioGRID) [PMID 21653829]; CTNNA3 (IntAct/BioGRID) [PMID 32296183]; CYFIP1 (HPRD) [PMID 14676191]; CYFIP2 (HPRD) [PMID 14676191]; DAXX (IntAct/BioGRID) [PMID 27107012, 32296183]; DCTN4 (IntAct/BioGRID) [PMID 25416956]; DISC1 (IntAct) [PMID 31413325]; DOCK7 (HPRD) [PMID 14676191]; EAF2 (IntAct/BioGRID) [PMID 27107012]; EHHADH (IntAct/BioGRID) [PMID 25416956].
PNMA1 interacts with ENKD1 (IntAct/BioGRID) [PMID 25416956]; FAM107A (IntAct/BioGRID) [PMID 25416956]; FAM110A (IntAct/BioGRID) [PMID 25416956]; FAM161A (IntAct/BioGRID) [PMID 32296183]; FAM161B (IntAct/BioGRID) [PMID 32296183]; FAS (BioGRID) [PMID 34917906]; FBF1 (IntAct/BioGRID) [PMID 25416956]; FBXL18 (IntAct/BioGRID) [PMID 25416956, 27107012]; FEM1C (IntAct/BioGRID) [PMID 25416956]; FMNL2 (BioGRID) [PMID 25416956, 32296183]; FOXD4L1 (IntAct/BioGRID) [PMID 32296183]; FOXD4L3 (IntAct/BioGRID) [PMID 32296183]; FXR1 (IntAct/BioGRID) [PMID 21653829]; FXR2 (IntAct/BioGRID) [PMID 21653829]; GADD45GIP1 (IntAct/BioGRID) [PMID 32296183]; GATA1 (IntAct/BioGRID) [PMID 27107012]; GEM (IntAct/BioGRID) [PMID 25416956]; GPANK1 (IntAct/BioGRID) [PMID 25416956, 31515488]; GPR25 (IntAct/BioGRID) [PMID 25416956]; GRAP2 (IntAct/BioGRID) [PMID 27107012]; GTPBP10 (IntAct/BioGRID) [PMID 25416956]; HAPLN2 (IntAct/BioGRID) [PMID 32296183]; HCK (IntAct/BioGRID) [PMID 32296183]; HDAC4 (IntAct/BioGRID) [PMID 25416956]; HGS (BioGRID) [PMID 26871637].
PNMA1 interacts with HNF4A (BIND) [PMID 14988562]; HNRNPLL (BioGRID) [PMID 26871637]; HOXB9 (IntAct/BioGRID) [PMID 25416956, 32296183]; IGFN1 (IntAct/BioGRID) [PMID 32296183]; IGHA1 (IntAct) [PMID 15174051]; INO80B (IntAct/BioGRID) [PMID 25416956]; IVD (BioGRID) [PMID 26871637]; KANSL1 (IntAct/BioGRID) [PMID 25416956]; KAT2B (BIND/BioGRID) [PMID 15604093]; KCTD20 (HPRD) [PMID 14676191]; LAGE3 (IntAct/BioGRID) [PMID 32296183]; LENG1 (IntAct/HPRD) [PMID 16169070]; LIN37 (IntAct/BioGRID) [PMID 25416956]; LMO3 (IntAct/BioGRID) [PMID 27107012, 32296183]; LNX1 (IntAct/BioGRID) [PMID 27107012, 32296183]; LSM2 (IntAct/BioGRID) [PMID 27107012]; MAB21L2 (IntAct/BioGRID) [PMID 21516116, 25416956]; MACIR (IntAct/BioGRID) [PMID 25416956]; MAP7 (BioGRID) [PMID 33961781]; MARK4 (BIND/IntAct/BioGRID/HPRD) [PMID 14676191]; MAST1 (IntAct/BioGRID) [PMID 32707033]; MCM7 (IntAct/BioGRID) [PMID 25416956, 27107012]; MED8 (IntAct/BioGRID) [PMID 25416956]; METTL17 (IntAct/BioGRID) [PMID 25416956, 26871637, 29892012, 32296183]; MOAP1 (IntAct/BioGRID) [PMID 28514442, 33961781].
PNMA1 interacts with MRPL10 (IntAct/BioGRID) [PMID 25416956]; MRPL11 (IntAct/BioGRID) [PMID 25416956, 32296183]; MRPL23 (IntAct/BioGRID) [PMID 25416956]; MSI1 (IntAct/HPRD) [PMID 16169070]; MTCL1 (HPRD) [PMID 14676191]; MYBBP1A (HPRD) [PMID 14676191]; MYC (BIND) [PMID 12808131]; MYO15B (BioGRID) [PMID 32296183]; MYOZ1 (IntAct/BioGRID) [PMID 32296183]; NIF3L1 (IntAct/BioGRID) [PMID 21516116]; NPBWR2 (IntAct/BioGRID) [PMID 25416956]; NSMF (IntAct/BioGRID) [PMID 32296183]; NTAQ1 (IntAct/BioGRID) [PMID 25416956, 27107012, 31515488]; NUDT16L1 (IntAct/BioGRID) [PMID 25416956]; PARD3 (BIND/IntAct/BioGRID/HPRD) [PMID 14676191]; PARD6A (IntAct) [PMID 14676191]; PARD6B (IntAct/HPRD) [PMID 14676191]; PCGF6 (IntAct/BioGRID) [PMID 21516116]; PER1 (IntAct/BioGRID) [PMID 32296183]; PIN1 (IntAct/BioGRID) [PMID 25416956]; PIN4 (IntAct/BioGRID) [PMID 25416956]; PKHD1 (BioGRID/HPRD) [PMID 14676191]; PKN1 (IntAct/BioGRID) [PMID 32296183]; PKN3 (IntAct/BioGRID) [PMID 32296183]; PNMA2 (IntAct/BioGRID/HPRD) [PMID 14676191, 33961781].
PNMA1 interacts with PNMA5 (IntAct/BioGRID) [PMID 25416956, 32296183]; PNMA6A (IntAct/BioGRID/HPRD) [PMID 14676191, 16169070, 25416956, 32296183, 33961781]; PNMA8A (IntAct/BioGRID) [PMID 14676191, 26186194, 28514442, 33961781]; POLDIP3 (BioGRID) [PMID 25416956]; POLL (IntAct/BioGRID) [PMID 25416956]; POLM (IntAct/BioGRID) [PMID 25416956]; PPP1R13L (HPRD) [PMID 16760425]; PPP2CB (HPRD) [PMID 14676191]; PPP2R1A (HPRD) [PMID 14676191]; PRKAB2 (IntAct/BioGRID) [PMID 27107012]; PRKCG (HPRD) [PMID 14676191]; PRKCI (BIND/IntAct/BioGRID/HPRD) [PMID 14676191]; PRPF18 (IntAct/BioGRID) [PMID 32296183]; PRPF31 (IntAct/BioGRID) [PMID 25416956, 25910212, 27107012, 32296183]; PSMA1 (IntAct/BioGRID) [PMID 25416956, 32296183]; RAD51D (IntAct/BioGRID) [PMID 32296183]; RAMP3 (HPRD) [PMID 14676191]; RAPGEF3 (BioGRID) [PMID 25416956]; RBM41 (IntAct/BioGRID) [PMID 25416956]; REPS1 (IntAct/BioGRID) [PMID 28514442, 33961781]; RNF41 (HPRD) [PMID 14676191]; RPP25 (IntAct/BioGRID) [PMID 32296183]; RPP25L (IntAct/BioGRID) [PMID 25416956]; RSPH9 (IntAct/BioGRID) [PMID 25416956]; RSRC2 (IntAct/BioGRID) [PMID 25416956].
PNMA1 interacts with RTP5 (IntAct/BioGRID) [PMID 25416956, 32296183]; RUSC1 (IntAct/BioGRID) [PMID 25416956, 31515488, 32296183]; SCAND1 (IntAct/BioGRID) [PMID 25416956]; SCNM1 (IntAct/BioGRID) [PMID 25416956, 27107012, 32296183]; SDCBP (IntAct/BioGRID) [PMID 25416956, 27107012, 32296183]; SEMA4C (IntAct/BioGRID) [PMID 25416956, 32296183]; SH2D4A (IntAct/BioGRID) [PMID 25416956, 32296183]; SHC3 (IntAct/BioGRID) [PMID 32296183]; SHISA3 (IntAct/BioGRID) [PMID 25416956]; SLC25A48 (IntAct/BioGRID) [PMID 25416956]; SLIRP (IntAct/BioGRID) [PMID 25416956]; SMARCA4 (HPRD) [PMID 14676191]; SMIM3 (IntAct/BioGRID) [PMID 25416956]; SNRPB (IntAct/BioGRID) [PMID 25416956, 32296183]; SNRPB2 (IntAct/BioGRID) [PMID 25416956, 27107012]; SPATC1L (IntAct/BioGRID) [PMID 25416956, 32296183]; SPG7 (IntAct/BioGRID) [PMID 21516116, 25416956, 32296183]; SSX2IP (BioGRID) [PMID 27107012]; STAMBPL1 (IntAct/BioGRID) [PMID 25416956]; SUV39H2 (IntAct/BioGRID) [PMID 25416956, 31515488]; TASOR2 (IntAct/BioGRID) [PMID 32296183]; TCEA2 (IntAct/BioGRID) [PMID 32296183]; TCEANC (IntAct/BioGRID) [PMID 25416956, 32296183]; TCL1B (IntAct/BioGRID) [PMID 32296183]; TEAD4 (IntAct/BioGRID) [PMID 25416956, 26871637, 27107012].
PNMA1 interacts with TMSB4X (BioGRID) [PMID 25416956]; TNNI1 (IntAct/BioGRID) [PMID 25416956, 32296183]; TNNT1 (IntAct/HPRD) [PMID 16169070]; TRIM33 (BioGRID) [PMID 31753913]; TRIM42 (IntAct/BioGRID) [PMID 25416956]; TRIM73 (BioGRID) [PMID 32296183]; TRIM74 (IntAct) [PMID 32296183]; TRPV6 (BioGRID) [PMID 25416956]; TSHZ2 (IntAct/BioGRID) [PMID 32296183]; TSPYL4 (IntAct/BioGRID) [PMID 25416956]; TTC23 (IntAct/BioGRID) [PMID 32296183]; TTC9C (IntAct/BioGRID) [PMID 25416956]; TUBA8 (BioGRID) [PMID 25416956]; TXNDC9 (IntAct/BioGRID) [PMID 25416956]; UBA5 (IntAct/BioGRID) [PMID 26186194, 28514442, 33961781]; UBQLN1 (IntAct/BioGRID) [PMID 21516116, 25416956]; UBQLN4 (IntAct/BioGRID/HPRD) [PMID 16713569]; URB1-AS1 (IntAct/BioGRID) [PMID 25416956]; USP2 (IntAct/BioGRID) [PMID 25416956]; USP7 (HPRD) [PMID 14676191]; USP9X (HPRD) [PMID 14676191]; VAV2 (IntAct/BioGRID) [PMID 18654987]; VBP1 (IntAct/BioGRID) [PMID 25416956]; VPS9D1 (IntAct/BioGRID) [PMID 32296183]; WDR25 (IntAct/BioGRID) [PMID 25416956].
PNMA1 interacts with WT1-AS (IntAct/BioGRID) [PMID 25416956]; YWHAH (HPRD) [PMID 14676191]; YWHAZ (IntAct/BioGRID/HPRD) [PMID 14676191]; ZC2HC1C (IntAct/BioGRID) [PMID 25416956]; ZCCHC12 (IntAct/BioGRID) [PMID 25416956, 25910212, 26186194, 28514442, 32296183, 33961781]; ZFYVE26 (IntAct/BioGRID) [PMID 25416956]; ZG16B (IntAct/BioGRID) [PMID 25416956]; ZNF148 (IntAct/BioGRID) [PMID 32296183]; ZNF318 (BioGRID) [PMID 26186194]; ZNF35 (IntAct/BioGRID) [PMID 32296183]; ZNF410 (IntAct/BioGRID) [PMID 27107012]; ZNF438 (IntAct/BioGRID) [PMID 32296183]; ZNF564 (IntAct/BioGRID) [PMID 25416956]; ZNF581 (IntAct/BioGRID) [PMID 25416956, 27107012, 32296183]; ZNF688 (BioGRID) [PMID 26871637]; ZNF785 (BioGRID) [PMID 26871637].